mRNA modification (GO:0016556)
Homo sapiens, miEAA, GO Annotations indirect mature

microRNAs (108):
hsa-miR-101-3p, hsa-miR-106a-5p, hsa-miR-106b-5p, hsa-miR-1238-3p, hsa-miR-1252-5p, hsa-miR-1260a, hsa-miR-1275, hsa-miR-1278, hsa-miR-1295b-3p, hsa-miR-134-5p, hsa-miR-141-3p, hsa-miR-144-3p, hsa-miR-146a-3p, hsa-miR-149-5p, hsa-miR-150-5p, hsa-miR-17-5p, hsa-miR-181a-5p, hsa-miR-183-3p, hsa-miR-186-3p, hsa-miR-193b-3p, hsa-miR-193b-5p, hsa-miR-200a-3p, hsa-miR-204-5p, hsa-miR-20a-5p, hsa-miR-20b-5p,
hsa-miR-211-5p, hsa-miR-301a-5p, hsa-miR-301b-5p, hsa-miR-3118, hsa-miR-3144-5p, hsa-miR-3164, hsa-miR-3170, hsa-miR-3191-5p, hsa-miR-34a-3p, hsa-miR-3622b-5p, hsa-miR-3649, hsa-miR-3661, hsa-miR-3921, hsa-miR-3973, hsa-miR-4282, hsa-miR-4287, hsa-miR-4314, hsa-miR-4428, hsa-miR-4452, hsa-miR-4480, hsa-miR-4490, hsa-miR-4525, hsa-miR-4635, hsa-miR-4641, hsa-miR-4653-5p,
hsa-miR-4659a-3p, hsa-miR-4659b-3p, hsa-miR-4665-5p, hsa-miR-4667-5p, hsa-miR-4685-3p, hsa-miR-4690-3p, hsa-miR-4700-5p, hsa-miR-4723-5p, hsa-miR-4742-3p, hsa-miR-4778-3p, hsa-miR-492, hsa-miR-4999-5p, hsa-miR-5010-5p, hsa-miR-504-5p, hsa-miR-5088-3p, hsa-miR-510-3p, hsa-miR-5193, hsa-miR-5197-3p, hsa-miR-519d-3p, hsa-miR-526b-3p, hsa-miR-526b-5p, hsa-miR-545-5p, hsa-miR-548av-5p, hsa-miR-548az-5p, hsa-miR-548c-3p,
hsa-miR-548e-5p, hsa-miR-548k, hsa-miR-548n, hsa-miR-548t-5p, hsa-miR-5571-5p, hsa-miR-5685, hsa-miR-5698, hsa-miR-615-3p, hsa-miR-625-5p, hsa-miR-630, hsa-miR-631, hsa-miR-637, hsa-miR-652-3p, hsa-miR-670-3p, hsa-miR-6734-3p, hsa-miR-6749-3p, hsa-miR-6778-3p, hsa-miR-6780a-3p, hsa-miR-6808-3p, hsa-miR-6820-3p, hsa-miR-6832-3p, hsa-miR-6844, hsa-miR-6855-5p, hsa-miR-6870-5p, hsa-miR-6881-3p,
hsa-miR-7111-3p, hsa-miR-7111-5p, hsa-miR-7155-5p, hsa-miR-758-3p, hsa-miR-8054, hsa-miR-8089, hsa-miR-877-3p, hsa-miR-93-5p
